Therapeutic Target Database, literature-reported target

Drugs by highest clinical status
Preclinical: IDDB-41331 (antagonist)

Synonyms: MCH receptor
Target: Melanin-concentrating hormone receptor (MCHR)
